Organism: Homo sapiens
Source: DSigDB
Evidence: PubChem bioassay activity

Targets (21):
- NR5A2 (nuclear receptor subfamily 5 group A member 2)
- PAX8 (paired box 8)
- WRN (WRN RecQ like helicase): Potency 0.3411 uM; Potency 0.5323 uM
- MBD2 (methyl-CpG binding domain protein 2)
- POLK (DNA polymerase kappa): Potency 0.7519 uM
- NCOA3 (nuclear receptor coactivator 3)
- NCOA2 (nuclear receptor coactivator 2)
- NR2E3 (nuclear receptor subfamily 2 group E member 3)
- NR2F2 (nuclear receptor subfamily 2 group F member 2)
- POLH (DNA polymerase eta): Potency 1.5101 uM
- PRNP (prion protein (Kanno blood group))
- IL1B (interleukin 1 beta)
- RAD52 (RAD52 DNA repair protein)
- NFE2L2 (NFE2 like bZIP transcription factor 2): Potency 0.0065 uM; Potency 6.5131 uM
- FEN1 (flap structure-specific endonuclease 1): Potency 0.5623 uM; Potency 0.6012 uM
- POLI (DNA polymerase iota): Potency 0.3162 uM; Potency 1.5003 uM
- NR5A1 (nuclear receptor subfamily 5 group A member 1)
- BLM (BLM RecQ like helicase): Potency 0.5406 uM
- NCOA1 (nuclear receptor coactivator 1)
- CFTR (CF transmembrane conductance regulator)
- EPAS1 (endothelial PAS domain protein 1)

Compound: Quinomycin A
